microRNA set: RP13-895J2.7
Species: Homo sapiens
Database: miEAA, NPInter mature

microRNAs (4):
hsa-miR-152-3p, hsa-miR-199a-5p, hsa-miR-199b-5p, hsa-miR-532-3p
